Gene list: Carcinomatosis
Species: Homo sapiens
Database: Harmonizome dataset DisGeNET Gene-Phenotype Associations
Link: https://www.disgenet.org/browser/0/1/0/C0205699
Set type: phenotype
Association: gene-phenotype associations curated from genetic association studies
Measurement: genetic association by data aggregation from genome-wide association and other genetic association studies

Genes (185):
ABCB1 ACKR3 ACSL1 ACTB ACTG1 ACTN4 ADCY5 ALCAM ANGPTL4 ANXA1 ANXA2 ANXA4 AQP1 ARSA ATP5IF1 ATP7B BASP1 BCL2 BCL2L1 BRCA1 CAPZB CASK CCL5 CCND1 CCNH
CD74 CDC42 CDH1 CDK4 CDS1 CEACAM5 CNN3 COL5A1 CORO1A CSF2 CSF3 CSN2 CSN3 CTNNB1 CXCL10 DBI DES DNMT1 DNMT3B DUSP6 EEF1A1 EFEMP1 EGFR EIF5A ENO1
EPCAM EPHX1 ESR1 ESR2 EZR FABP4 FHIT FILIP1L FN1 FURIN G0S2 GATA3 GATM GDA GGT1 GNAI2 GSS GSTP1 GSTT1 H3-3B HBA1 HIF1A HLA-G HNRNPA1 HRAS
ID3 ID4 IL2RG IL6ST INSIG1 ITGA3 KIF22 KITLG KRAS KRT5 KRT71 KYAT1 LGALS7 LIN7A LPL LSR LY96 MAP2K5 MDH2 MERTK MET MGP MIF MPZL1 MRC2
MT-CO1 MUC2 MUC5AC MYC NDN NSMF OBP2A OXT PADI4 PDGFA PDGFRB PEBP1 PGAM1 PGR PHB1 PIK3R1 PKM PLAUR PLK2 PPARA PRDX2 PRLR PSMA4 PSME1 PTBP1
PTEN PTGS1 PTGS2 PTN RAN RASA1 RASGRF2 RB1 RBP1 RBP4 RCN1 RHOA RPL3 RPL6 RPS14 S100A6 S1PR1 SCARB1 SCD SELENOP SGK1 SLC12A2 SLC25A10 SNAI2 SNCG
SNRPD3 SOD2 SOX9 SPARC SPINT2 SRSF2 STAT3 STAT5A STMN1 TF TGFB1 TGFBR2 THRSP TKT TLE4 TLR4 TMEM37 TP53 TP53I3 TP63 TPM3 TRPS1 TSC22D1 TSHR TUBB2B
TWIST1 TYMP UBE2I UCP2 URI1 VAMP8 VEGFA VHL XDH YWHAZ
